# 15q11q13 copy number variation

Organism: Homo sapiens
Source: Harmonizome dataset WikiPathways Pathways 2024
Set type: pathway
Association: protein-pathway associations from curated pathways
Measurement: association by literature curation

Genes (58):
- APP (amyloid beta precursor protein)
- OTUD7A (OTU deubiquitinase 7A)
- MITF (melanocyte inducing transcription factor)
- KAT2B (lysine acetyltransferase 2B)
- MTMR10 (myotubularin related protein 10)
- CALM1 (calmodulin 1)
- GOLGA8J (golgin A8 family member J)
- FANCI (FA complementation group I)
- KLF13 (KLF transcription factor 13)
- GOLGA8K (golgin A8 family member K)
- TRPM1 (transient receptor potential cation channel subfamily M member 1)
- SMC5 (structural maintenance of chromosomes 5)
- STX1A (syntaxin 1A)
- NSMCE3 (NSE3 component of SMC5/6 complex)
- SIN3A (SIN3 transcription regulator family member A)
- UBN1 (ubinuclein 1)
- GOLGA8T (golgin A8 family member T)
- GJA1 (gap junction protein alpha 1)
- ENTREP2 (endosomal transmembrane epsin interactor 2)
- CREBBP (CREB binding lysine acetyltransferase)
- GJC2 (gap junction protein gamma 2)
- CDC42BPB (CDC42 binding protein kinase beta)
- STXBP1 (syntaxin binding protein 1)
- RELA (RELA proto-oncogene, NF-kB subunit)
- OCLN (occludin)
- GOLGA8O (golgin A8 family member O)
- MYZAP (myocardial zonula adherens protein)
- CHRNA7 (cholinergic receptor nicotinic alpha 7 subunit)
- ANKRD2 (ankyrin repeat domain 2)
- GOLGA8Q (golgin A8 family member Q)
- NSMCE2 (NSE2 SUMO ligase component of SMC5/6 complex)
- NECAB3 (N-terminal EF-hand calcium binding protein 3)
- CXADR (CXADR cell adhesion molecule)
- GOLGA8H (golgin A8 family member H)
- SERPINH1 (serpin family H member 1)
- DNMBP (dynamin binding protein)
- RIC3 (RIC3 acetylcholine receptor chaperone)
- CGN (cingulin)
- LYPD6 (LY6/PLAUR domain containing 6)
- CCL5 (C-C motif chemokine ligand 5)
- FANCD2 (FA complementation group D2)
- GJD3 (gap junction protein delta 3)
- SLF2 (SMC5/6 complex localization factor 2)
- FAN1 (FANCD2 and FANCI associated nuclease 1)
- TRPM3 (transient receptor potential cation channel subfamily M member 3)
- TJP3 (tight junction protein 3)
- CANX (calnexin)
- APBA2 (amyloid beta precursor protein binding family A member 2)
- EID3 (EP300 interacting inhibitor of differentiation 3)
- STX1B (syntaxin 1B)
- SPEF1 (sperm flagellar and cilia associated 1)
- SLF1 (SMC5/6 complex localization factor 1)
- TJP2 (tight junction protein 2)
- NSMCE1 (NSE1 component of SMC5/6 complex)
- GOLGA8R (golgin A8 family member R)
- HDAC1 (histone deacetylase 1)
- SMC6 (structural maintenance of chromosomes 6)
- TJP1 (tight junction protein 1)

Link: https://www.wikipathways.org/pathways/WP5407.html
